MYB61 binding targets
Arabidopsis thaliana, Plant Cistrome DAP-seq (O'Malley et al. 2016)

Family: MYB
Product: myb domain protein 61
GEO sample: GSM1925462
Assay: DAP-seq on native, methylated leaf genomic DNA
Peaks: 3155
Target rule: peak summit from 1,000 bp upstream to 200 bp downstream of the gene start

Genes with a peak near their start (980):
4CL1, 4CL3, AAE18, AARE, ABA4, ABCB1, ABCB20, ABCG2, ABCG23, ABCG26, ABCI12, ABCI19, ABF2, ACD32.1, ACLA-2, ACLB-1, ACLB-2, ACR6, ADR1, ADSS, ADT6, AGP10, AGP11, AGP19, AGP2,
AGP9, AHA10, AHP3, AK-LYS1, ALF5, ALKBH2, AOP3, APK, APR1, APS2, ARA7, ARAC5, ARF1, ASF1B, ASP4, AT1G01115, AT1G01350, AT1G01570, AT1G01630, AT1G02110, AT1G04670, AT1G05136, AT1G05450, AT1G06000, AT1G06010,
AT1G06340, AT1G06470, AT1G06550, AT1G06560, AT1G08040, AT1G08165, AT1G08710, AT1G11360, AT1G12000, AT1G12050, AT1G12451, AT1G12460, AT1G12500, AT1G12570, AT1G12650, AT1G14170, AT1G14430, AT1G15120, AT1G15250, AT1G16180, AT1G16310, AT1G16350, AT1G17430, AT1G17620, AT1G18735,
AT1G19170, AT1G19190, AT1G19485, AT1G19660, AT1G19930, AT1G20816, AT1G20950, AT1G21440, AT1G21530, AT1G21540, AT1G22067, AT1G22410, AT1G22470, AT1G23560, AT1G23710, AT1G24267, AT1G24350, AT1G25530, AT1G26100, AT1G26160, AT1G26500, AT1G26590, AT1G26815, AT1G28280, AT1G28281,
AT1G28400, AT1G28680, AT1G28815, AT1G29070, AT1G29880, AT1G30475, AT1G30730, AT1G33080, AT1G33709, AT1G33710, AT1G34640, AT1G35180, AT1G35181, AT1G35830, AT1G36675, AT1G44970, AT1G44990, AT1G45231, AT1G47280, AT1G47480, AT1G47900, AT1G47970, AT1G48570, AT1G48830, AT1G48980,
AT1G48990, AT1G49390, AT1G49650, AT1G50691, AT1G52820, AT1G53340, AT1G53345, AT1G53780, AT1G55090, AT1G55210, AT1G56233, AT1G56310, AT1G56540, AT1G58170, AT1G58230, AT1G62333, AT1G62978, AT1G63100, AT1G63140, AT1G63230, AT1G63290, AT1G63550, AT1G63870, AT1G64628, AT1G66810,
AT1G67180, AT1G67635, AT1G67700, AT1G68660, AT1G68850, AT1G68860, AT1G68960, AT1G69080, AT1G70130, AT1G70810, AT1G71691, AT1G72230, AT1G72240, AT1G72410, AT1G72420, AT1G73885, AT1G74240, AT1G74360, AT1G74460, AT1G74730, AT1G75163, AT1G75166, AT1G75180, AT1G75190, AT1G75560,
AT1G75570, AT1G75800, AT1G76065, AT1G76070, AT1G76370, AT1G76550, AT1G77500, AT1G77520, AT1G78110, AT1G78560, AT1G78990, AT1G79290, AT1G79300, AT1G79640, AT2G01010, AT2G01020, AT2G01021, AT2G01023, AT2G01330, AT2G03821, AT2G04400, AT2G04680, AT2G06040, AT2G08986, AT2G11773,
AT2G14255, AT2G14520, AT2G14692, AT2G14860, AT2G14870, AT2G15260, AT2G16760, AT2G17210, AT2G17680, AT2G17787, AT2G18210, AT2G18770, AT2G19385, AT2G19680, AT2G19750, AT2G20921, AT2G21340, AT2G21430, AT2G21480, AT2G21570, AT2G21990, AT2G22370, AT2G22420, AT2G22905, AT2G23450,
AT2G24310, AT2G24700, AT2G25280, AT2G25970, AT2G27260, AT2G28410, AT2G28625, AT2G28940, AT2G29040, AT2G29600, AT2G29628, AT2G29710, AT2G30850, AT2G31210, AT2G31800, AT2G31810, AT2G32090, AT2G35208, AT2G35765, AT2G36210, AT2G36290, AT2G36295, AT2G36500, AT2G36860, AT2G36881,
AT2G37478, AT2G37480, AT2G38240, AT2G39110, AT2G40070, AT2G41170, AT2G42060, AT2G42310, AT2G43390, AT2G43420, AT2G43720, AT2G43780, AT2G43800, AT2G44130, AT2G44660, AT2G44730, AT2G45290, AT2G45300, AT2G45620, AT2G45685, AT2G45910, AT2G46220, AT2G46290, AT2G46300, AT2G46320,
AT2G46520, AT2G46550, AT2G46560, AT2G46567, AT2G47530, AT3G01310, AT3G01325, AT3G01705, AT3G01820, AT3G01830, AT3G01980, AT3G02360, AT3G02450, AT3G02460, AT3G02670, AT3G02880, AT3G04590, AT3G05560, AT3G05600, AT3G05602, AT3G05725, AT3G05990, AT3G06470, AT3G07290, AT3G08630,
AT3G08890, AT3G09980, AT3G10260, AT3G10810, AT3G10840, AT3G10845, AT3G11100, AT3G11285, AT3G11320, AT3G11780, AT3G11800, AT3G12170, AT3G13226, AT3G13228, AT3G13240, AT3G13590, AT3G14380, AT3G14960, AT3G15010, AT3G16710, AT3G16940, AT3G17130, AT3G17500, AT3G18215, AT3G19184,
AT3G19360, AT3G20260, AT3G20270, AT3G20390, AT3G20850, AT3G22121, AT3G22142, AT3G22540, AT3G23320, AT3G23460, AT3G24068, AT3G24070, AT3G24510, AT3G24518, AT3G24600, AT3G24840, AT3G25030, AT3G25795, AT3G26770, AT3G26950, AT3G27570, AT3G28216, AT3G28220, AT3G28440, AT3G29305,
AT3G29310, AT3G29630, AT3G33528, AT3G33530, AT3G43829, AT3G44450, AT3G45580, AT3G45680, AT3G45965, AT3G46410, AT3G48185, AT3G48550, AT3G48840, AT3G48880, AT3G49840, AT3G50120, AT3G50123, AT3G50682, AT3G50685, AT3G51135, AT3G51230, AT3G51560, AT3G51930, AT3G52285, AT3G52460,
AT3G54085, AT3G54250, AT3G54680, AT3G55060, AT3G55070, AT3G57250, AT3G57350, AT3G57360, AT3G57620, AT3G60075, AT3G60110, AT3G60340, AT3G60560, AT3G62580, AT3G63445, AT3G66652, AT4G00695, AT4G01575, AT4G02655, AT4G02760, AT4G03130, AT4G03140, AT4G03380, AT4G03405, AT4G03410,
AT4G03480, AT4G04750, AT4G05030, AT4G05040, AT4G08210, AT4G08868, AT4G09810, AT4G10430, AT4G10510, AT4G10820, AT4G11410, AT4G12220, AT4G12230, AT4G12545, AT4G12870, AT4G13450, AT4G13820, AT4G14190, AT4G15120, AT4G15820, AT4G15930, AT4G15960, AT4G16855, AT4G17280, AT4G17975,
AT4G18690, AT4G19270, AT4G19645, AT4G20040, AT4G21630, AT4G21640, AT4G22110, AT4G22485, AT4G22753, AT4G23885, AT4G24070, AT4G24110, AT4G24130, AT4G24810, AT4G24975, AT4G25320, AT4G25690, AT4G25692, AT4G25940, AT4G26130, AT4G26220, AT4G26483, AT4G26980, AT4G26990, AT4G27020,
AT4G27570, AT4G27620, AT4G28180, AT4G28181, AT4G28450, AT4G28460, AT4G29970, AT4G30470, AT4G31070, AT4G31320, AT4G32140, AT4G32285, AT4G32470, AT4G34090, AT4G34550, AT4G34960, AT4G35170, AT4G36648, AT4G36945, AT4G38080, AT4G38690, AT4G39140, AT4G39320, AT4G39530, AT4G39756,
AT4G39970, AT4G40045, AT4G40085, AT5G01020, AT5G01870, AT5G02220, AT5G02580, AT5G02850, AT5G02870, AT5G04160, AT5G05530, AT5G05985, AT5G06540, AT5G06970, AT5G06980, AT5G07400, AT5G07475, AT5G07570, AT5G07590, AT5G08500, AT5G09655, AT5G10160, AT5G10410, AT5G11225, AT5G11880,
AT5G13720, AT5G13900, AT5G14035, AT5G14150, AT5G14160, AT5G14360, AT5G14410, AT5G14520, AT5G14530, AT5G14970, AT5G14980, AT5G14990, AT5G15180, AT5G15200, AT5G15870, AT5G15880, AT5G16250, AT5G16330, AT5G16680, AT5G16720, AT5G16740, AT5G16920, AT5G17010, AT5G17090, AT5G17160,
AT5G17795, AT5G19060, AT5G19485, AT5G19950, AT5G20500, AT5G22020, AT5G22550, AT5G23750, AT5G24460, AT5G24640, AT5G24650, AT5G24760, AT5G25080, AT5G25230, AT5G26960, AT5G27120, AT5G27470, AT5G27889, AT5G27890, AT5G27920, AT5G29054, AT5G33421, AT5G35100, AT5G37480, AT5G37485,
AT5G37490, AT5G38344, AT5G38790, AT5G38810, AT5G38820, AT5G39230, AT5G39410, AT5G40500, AT5G41270, AT5G41580, AT5G41675, AT5G42060, AT5G42232, AT5G42310, AT5G42830, AT5G43403, AT5G43690, AT5G43930, AT5G44360, AT5G44720, AT5G44730, AT5G45360, AT5G45760, AT5G46115, AT5G46810,
AT5G46900, AT5G47250, AT5G47260, AT5G47400, AT5G47530, AT5G47700, AT5G47710, AT5G48530, AT5G48835, AT5G50360, AT5G50370, AT5G50420, AT5G51380, AT5G51770, AT5G51830, AT5G51910, AT5G51920, AT5G52550, AT5G52552, AT5G53570, AT5G53990, AT5G55220, AT5G55860, AT5G56770, AT5G58375,
AT5G58640, AT5G60060, AT5G60310, AT5G60590, AT5G60710, AT5G61510, AT5G61865, AT5G62200, AT5G62210, AT5G63040, AT5G63350, AT5G63480, AT5G64090, AT5G64401, AT5G64572, AT5G64816, AT5G65170, AT5G65300, AT5G65400, AT5G66120, AT5G67200, AT5MAT, ATCAD4, ATCSLB05, ATKDSA2,
ATMAP65-6, ATMS1, ATR2, ATRAD17, ATU2AF65A, AUR2, AVP1, AXS2, BASS2, BCAT-1, BCE2, BGAL8, BGLU45, BGLU46, BIN4, BIO1, BOU, BPC6, BRIZ2, bZIP3, bZIP6, C4H, CAD9, CAT2, CB5-B,
CB5-C, CBL1, CBR, CCD1, CCH, CCoAOMT1, cdc2cAt, CDF1, CDKD1;1, CEL5, CER4, CER9, CHIL, CHX21, chx28, CINV1, CIPK18, CKL2, CLPB4, CLPC1, CM1, CP12-3, CPI1, CPK14, CPK33,
CPN20, CRLK1, CRR21, CSA1, CYCD3;1, CYCP3;2, CYP71A28, CYP721A1, CYP83A1, CYS2, CYSC1, DDL, DET1, DFB, DFL2, DFR, DHNAT1, DHS1, DIR6, DJ1F, DRH1, DRL1, DRP4C, DRP5A, EDA4,
EIF4G, EMB1080, EMB1135, EMB1144, EMB2745, EMB3135, ERD2B, ERF12, ERF71, ETFQO, F3H, FAD3, FADA, FaTA, FER, FRO8, ftsh7, G18F, GAMT1, GAUT12, GCD1, GEA6, GILP, GL2, GLB1,
GolS10, GRF12, GRP20, GRX480, GSA1, GSH2, GSL8, GSR2, GSTF12, GSTF9, GSTU20, GUN1, GUT2, HCT, HMGB5, HSL1, HSL2, HSP93-III, HTH, HVA22D, IAA15, IDL1, ILL6, IMPA-7, IMS1,
IPK1, iqd17, IQD23, IQD25, IQD3, IRX9, J20, KAB1, KAT5, KCS10, KEA1, KNAT3, KNAT7, KUP5, LAC13, LAC6, LAX3, LBD11, LBD38, LCR4, LDOX, LEA, LP1, LPLAT1, LPR1,
LSH1, LSH7, LSH9, LSMT-L, LTP6, LUL3, LUP5, LYK5, LysoPL2, MAC3B, MAM1, MAMI, MAP1B, MAPR3, MAT3, MBP1, MEE3, MEE32, MEF22, MFP2, MGT9, MIR157c, MIR159a, MIR167d, MIR396b,
MIR413, MIR835, MIR839, MIR869, MPK1, MPK19, MPK6, MS2, MSD1, MTHFR1, MTHFR2, MTM1, MUR1, MYB3, MYB33, MYB7, MYB84, MYB89, NAC014, NAC058, NAC088, NAC096, NCED5, NCRK, NEK5,
NF-YA6, NF-YC1, NF-YC4, NF-YC6, NF-YC7, NF-YC9, NIMIN-3, NRT2.3, NRT2.6, NS1, NTMC2T5.2, NUA, OBF5, OFP15, OFP16, OFP5, OPR2, ORC3, PAL1, PAL2, PAS1, PBRP, PEPR1, PEX1, PGM,
PGR5-LIKE A, PGSIP3, PHO2, PHOS32, PHT2;1, PIP2;5, PMEPCRF, PMI1, PP2-A4, PPa6, PPI2, PRA1.A2, PRA1.G2, PREP2, PROPEP3, PROPEP6, PRORP2, PRP39-2, PSAD-1, PSD3, PSK2, PUCHI, PUP3, PUP6, PWP2,
QRT3, RA-5, RABA4D, RAD23A, RAD52-2, RALFL24, RAN4, RANGAP1, RARE1, RBOHA, RCI2B, RECQSIM, REV3, RFC3, RGTA1, RHM1, RHS8, RING1, RKL1, RLP3, RLP55, ROP1, RPA, rps15ab, RRP41,
RS40, RTFL15, RUL1, RWA4, RWP1, RXF26, SAC3C, SAM-2, SAM1, SCL30, scpl29, SDG4, SEN1, SGB1, SHM4, SHS1, SK2, SK20, SK42, sks8, SLG1, SMT1, SMT2, SNOR108, SNX2b,
SPL7, SSP4, ST4B, STP12, SUB1, SWEET10, SYP61, TBL31, TDP1, TET14, TET17, TIFY8, TIL1, TIR, TLP1, TO2, TOP1ALPHA, TPD1, TPR14, TRFL1, TRM14, TRM31, TRP1, TSB2, TSBtype2,
TT4, TTG2, UBQ9, UCC1, UGD2, UGT72B3, UGT78D1, UGT89B1, ULI3, ULT1, USP, VAP27-2, VGDH2, VPS34, VPS60.1, WAG1, WAKL6, WIN2, WLIM1, WNK10, WNK4, WPP1, WRKY62, WRKY65, WRKY71,
XBAT34, XTH25, YLS2, YLS5, ZAT6
